Organism: Rattus norvegicus
Source: miEAA, GO Annotations indirect mature

microRNAs (1):
- rno-miR-290

microRNA set: regulation of microtubule polymerization or depolymerization (GO:0031110)
